Organism: Saccharomyces cerevisiae S288C
Source: Saccharomyces Genome Database phenotype annotations

Genes whose perturbation gives this phenotype (1):
- MKK2 (putative mitogen-activated protein kinase kinase MKK2): null, classical genetics, slight increase in the caffeine-induced phosphorylation of Slt2p (Mpk1p) at T190/Y192 PMID:10625705

Phenotype: protein/peptide modification: increased (caffeine)
Parent terms: is a protein/peptide modification: increased
